Organism: Rattus norvegicus
Source: Rat Genome Database disease ontology annotations
Further genes annotated only to more specific terms: 8031
Evidence codes: IAGP association of genotype and phenotype; ISO sequence orthology; ISS sequence or structural similarity

Genes annotated directly (75):
- Akt2 (AKT serine/threonine kinase 2): severity, ISO PMID:22146979
- Timp4 (TIMP metallopeptidase inhibitor 4): ISO PMID:15273280
- Pten (phosphatase and tensin homolog): ISS from MouseDO
- Notch4 (notch receptor 4): ISO PMID:11078798
- Mre11 (MRE11 double strand break repair nuclease): ISO PMID:15048091; ISO from ClinVar PMID:23080121
- Arid1a (AT-rich interaction domain 1A): onset, ISO PMID:23887303
- Lta (lymphotoxin alpha): susceptibility, ISO PMID:17045328
- Il10 (interleukin 10): ISO PMID:9119882
- Hoxb13 (homeo box B13): ISO PMID:15756448
- Pole (DNA polymerase epsilon, catalytic subunit): ameliorates, ISO PMID:29559562; ISO PMID:29659608 | disease progression, ISO PMID:31866764 | onset, ISO PMID:25224212
- Adrb3 (adrenoceptor beta 3): susceptibility, ISO PMID:15743038
- Cyp1a1 (cytochrome P450, family 1, subfamily a, polypeptide 1): ISO PMID:18318428
- Cd59b (CD59b molecule): ISO PMID:10637067
- Jup (junction plakoglobin): ISO PMID:12635138
- Fgf2 (fibroblast growth factor 2): disease progression, ISO PMID:8685603
- Fgf1 (fibroblast growth factor 1): disease progression, ISO PMID:8685603
- Errfi1 (ERBB receptor feedback inhibitor 1): ISS from MouseDO
- Jak1 (Janus kinase 1): severity, ISO PMID:29121062
- Sult1e1 (sulfotransferase family 1E member 1): ISO PMID:18318428
- Bst2 (bone marrow stromal cell antigen 2): ISO PMID:22729361 | treatment, ISO PMID:22729361; ISO PMID:26498112
- Sult1a1 (sulfotransferase family 1A member 1): ISO PMID:16985250
- Atm (ATM serine/threonine kinase): susceptibility, ISO PMID:17164260
- Rnf43 (ring finger protein 43): ISO PMID:25344691
- Cyp1a2 (cytochrome P450, family 1, subfamily a, polypeptide 2): ISO PMID:18497059
- Tnfrsf1a (TNF receptor superfamily member 1A): ISO PMID:8920779
- Tff1 (trefoil factor 1): ISO PMID:10835496
- Bad (BCL2-associated agonist of cell death): disease progression, ISO PMID:24645842
- Ar (androgen receptor): ISO PMID:15721279
- Tnfrsf1b (TNF receptor superfamily member 1B): ISO PMID:8920779
- Mcph1 (microcephalin 1): ISO PMID:20638839
- Apex1 (apurinic/apyrimidinic endodeoxyribonuclease 1): ISO PMID:11465542
- Pik3ca (phosphatidylinositol-4,5-bisphosphate 3-kinase, catalytic subunit alpha): ISO from ClinVar
- Ang (angiogenin): ISO PMID:9119882
- Pgm1 (phosphoglucomutase 1): ISO PMID:508567
- Runx1 (RUNX family transcription factor 1): ISO PMID:33408517
- Comt (catechol-O-methyltransferase): ISO PMID:12810635 | susceptibility, ISO PMID:17442187
- Cdc25b (cell division cycle 25B): ISO PMID:14559803
- Cdkn2a (cyclin-dependent kinase inhibitor 2A): IAGP PMID:18558284
- Msh6 (mutS homolog 6): ISO from OMIM; ISO from ClinVar PMID:18269114
- Cyp19a1 (cytochrome P450, family 19, subfamily a, polypeptide 1): ISO PMID:18497059
- Smad7 (SMAD family member 7): disease progression, ISO PMID:15661223
- Fgfr2 (fibroblast growth factor receptor 2): ISO from ClinVar PMID:10067911
- Chek1 (checkpoint kinase 1): ISO from ClinVar PMID:26845104
- Shbg (sex hormone binding globulin): ISO PMID:17315164
- Smad3 (SMAD family member 3): ISO PMID:12883738
- Pik3cb (phosphatidylinositol-4,5-bisphosphate 3-kinase, catalytic subunit beta): onset, ISO PMID:28002804
- Chi3l1 (chitinase 3 like 1): severity, ISO PMID:17023034
- Brca2 (BRCA2, DNA repair associated): ISO PMID:10451700
- Afp (alpha-fetoprotein): severity, ISO PMID:17659325
- Tp53 (tumor protein p53): ISS from MouseDO
- Mir21 (microRNA 21): ISO PMID:33408517
- Msh3 (mutS homolog 3): ISO from OMIM; ISO from ClinVar PMID:11470537
- Socs2 (suppressor of cytokine signaling 2): ISO PMID:15159323
- Rad21 (RAD21 cohesin complex component): onset, ISO PMID:25546926
- Ghrh (growth hormone releasing hormone): ISO PMID:10022420; ISO PMID:15784701
- Apc (APC regulator of WNT signaling pathway): ISO PMID:15951972; ISO from ClinVar PMID:26845104 | severity, ISO PMID:23288720; ISO PMID:29876005 | treatment, ISO PMID:22907428
- Bag1 (BAG cochaperone 1): ISO PMID:15297164
- Cdh1 (cadherin 1): ISO from OMIM
- Cdkn2b (cyclin-dependent kinase inhibitor 2B): IAGP PMID:18558284
- Mlh3 (mutL homolog 3): susceptibility, ISO from OMIM
- Htra2 (HtrA serine peptidase 2): ISO PMID:19424634
- Stk11 (serine/threonine kinase 11): ISO PMID:18245476; ISS from MouseDO
- Egf (epidermal growth factor): severity, ISO PMID:19319135
- Smad2 (SMAD family member 2): ISO PMID:12883738
- Notch1 (notch receptor 1): ISO PMID:11078798
- Ugt1a1 (UDP glucuronosyltransferase family 1 member A1): ISO PMID:18349273
- Cdc25c (cell division cycle 25C): ISO PMID:12124347
- Pik3r1 (phosphoinositide-3-kinase regulatory subunit 1): ISO PMID:21984976
- Tymp (thymidine phosphorylase): ISO PMID:18348659
- Bcl2l1 (Bcl2-like 1): ISO PMID:17311011
- Wt1 (WT1 transcription factor): disease progression, ISO PMID:19443388
- Pik3cd (phosphatidylinositol-4,5-bisphosphate 3-kinase, catalytic subunit delta): ISO PMID:21478295
- Spag9 (sperm associated antigen 9): ISO PMID:24460345
- Cd9 (CD9 molecule): ISO PMID:11505398
- Mmp7 (matrix metallopeptidase 7): disease progression, ISO PMID:17352221

Shown not to apply (1):
- Comt : no association, ISO PMID:15285606

Disease: endometrial cancer
A uterine cancer that is located in tissues lining the uterus.
Identifier: DOID:1380
Synonyms: cancer of endometrium; cancer of the endometrium; endometrial Ca; endometrial cancers; endometrium cancer; endometrium cancers
Parent terms: is a endometriosis; is a uterine cancer; is a Endometrial Neoplasms
Child terms with annotated genes: endometrial carcinoma (8067); gestational trophoblastic neoplasm (10); endometrial stromal tumor (1)
